Organism: Homo sapiens
Source: Harmonizome dataset GeneRIF Biological Term Annotations
Set type: biological term
Association: gene-biological term associations from literature-supported statements describing functions of genes
Measurement: association by literature curation

Genes (58):
- NOX1 (NADPH oxidase 1)
- CYBB (cytochrome b-245 beta chain)
- TIMP3 (TIMP metallopeptidase inhibitor 3)
- COL3A1 (collagen type III alpha 1 chain)
- SERPINE1 (serpin family E member 1)
- CXCL8 (C-X-C motif chemokine ligand 8)
- LINC01081 (long independently transcribed non-coding RNA 1081)
- EPAS1 (endothelial PAS domain protein 1)
- EDNRA (endothelin receptor type A)
- APLN (apelin)
- PPARA (peroxisome proliferator activated receptor alpha)
- MMP2 (matrix metallopeptidase 2)
- CDKN2A (cyclin dependent kinase inhibitor 2A)
- EDN1 (endothelin 1)
- PPARG (peroxisome proliferator activated receptor gamma)
- KDR (kinase insert domain receptor)
- NCF1 (neutrophil cytosolic factor 1)
- TGFBR2 (transforming growth factor beta receptor 2)
- OLR1 (oxidized low density lipoprotein receptor 1)
- HTR2A (5-hydroxytryptamine receptor 2A)
- MGP (matrix Gla protein)
- PLAT (plasminogen activator, tissue type)
- POU2F1 (POU class 2 homeobox 1)
- NOS3 (nitric oxide synthase 3)
- JAK2 (Janus kinase 2)
- IL4 (interleukin 4)
- KLK1 (kallikrein 1)
- BCL2 (BCL2 apoptosis regulator)
- MMP3 (matrix metallopeptidase 3)
- TOR2A (torsin family 2 member A)
- NRP2 (neuropilin 2)
- CDKN1A (cyclin dependent kinase inhibitor 1A)
- TIMP2 (TIMP metallopeptidase inhibitor 2)
- ICAM1 (intercellular adhesion molecule 1)
- TP53 (tumor protein p53)
- TIE1 (tyrosine kinase with immunoglobulin like and EGF like domains 1)
- FAS (Fas cell surface death receptor)
- TGFB1 (transforming growth factor beta 1)
- CSRP3 (cysteine and glycine rich protein 3)
- ACTA2 (actin alpha 2, smooth muscle)
- NOX4 (NADPH oxidase 4)
- EDNRB (endothelin receptor type B)
- SYNM (synemin)
- FGF2 (fibroblast growth factor 2)
- NRP1 (neuropilin 1)
- PTX3 (pentraxin 3)
- ELN (elastin)
- MMP1 (matrix metallopeptidase 1)
- HIF1A (hypoxia inducible factor 1 subunit alpha)
- NOS2 (nitric oxide synthase 2)
- NEWENTRY
- FOXF1 (forkhead box F1)
- CCR7 (C-C motif chemokine receptor 7)
- FBN1 (fibrillin 1)
- MMP9 (matrix metallopeptidase 9)
- EGFL7 (EGF like domain multiple 7)
- APP (amyloid beta precursor protein)
- SLC29A1 (solute carrier family 29 member 1 (Augustine blood group))

Gene list: veins
